Organism: Caenorhabditis elegans
Source: WormEnrichr library GO Biological Process GeneRIF
Set type: genes linked to the term through PubMed papers that mention both

Genes (27):
fbl-1, blmp-1, mig-15, unc-52, seu-1, src-1, cacn-1, dre-1, unc-5, mir-83, emb-9, rack-1, unc-59, nck-1, pat-2, mom-5, ina-1, hlh-2, pat-3, unc-61, sdn-1, mig-38, ten-1, vab-3, rnf-121,
mir-34, vab-10

Set: regulation of distal tip cell migration (GO:1903354)
